Organism: Homo sapiens
Source: Harmonizome dataset GWASdb SNP-Phenotype Associations
Set type: phenotype
Association: gene-phenotype associations by manual GWAS curation
Measurement: genetic association by data aggregation from genome-wide association and other genetic association studies

Genes (365):
HLA-DRA, IL23R, STAT4, TSBP1, LPP, ATG16L1, NOTCH4, TNXB, BLTP1, OTUD3, ATXN2, ITGAM, HLA-DPA1, ERBB3, BAG6, TAP2, MCCD1, CARINH, HLA-F-AS1, EHMT2, CLEC16A, HLA-DMB, C2, NAA25, CD58,
NKX2-3, ETS1, CTSH, HLA-DQA2, HLA-DQB2, HLA-DRB4, IL13, EVI5, TAGAP, ZGPAT, CFB, TRAF1, TNFRSF1A, TNFSF14, AHI1, TNPO3, LACC1, BTNL2, PUS10, TNIP1, HLA-DQA1, TNFAIP3, GSDMB, CEP43, MST1,
MMEL1, BACH2, GLIS3, ANKRD55, CD86, SIRPG, IL2RA, HLA-DMA, CCR6, CD69, IFIH1, PRKD2, CYP24A1, METTL1, CDSN, PSORS1C1, POU5F1, CTLA4, CBLB, STAT3, SP140, PTPN2, TNFSF15, TCF19, SLC30A7,
KIF1B, BANK1, RNF5, BRD2, NCOA5, SPRED2, PPT2, CDKAL1, ZMIZ1, STAT2, LOC100506459, ITLN1, JAZF1, INAVA, ATXN2L, AGAP2, HORMAD2, SBNO2, DHX16, ICOSLG, AGER, TIMMDC1, MALT1, CD247, CD6,
IGF2, PHRF1, DKKL1, MAPK1, ZNF767P, SKAP2, ICOS, RNASEL, HLA-DPB1, PXK, PLEK, PVT1, ARHGAP31, CD40, CLECL1, CD226, SPATA2, MPV17L2, MERTK, C6orf15, ADAD1, SLC15A2, UBASH3A, BATF, CIMAP1B,
IL7R, CTNNA3, MLANA, ZFP90, LOC100506047, SLC44A4, IL17REL, MACIR, FAM107A, HLA-F, RPS6KB1, KCNMA1, ZBTB46, MANBA, SOX5, PRRC2A, HSPA1L, WHR1, MGAT5, EPS15L1, SKIC2, HCG22, HACE1, PRKRA, SPEF2,
LOC100294145, NELFE, SAE1, AK5, SUMF1, MSH5, MPHOSPH9, MYNN, SNHG28, TMEM39A, CLSTN2, SYK, GRB10, ARHGEF10, GPC5, PVR, ZNF433, KIF21B, VAV2, TRIM31, KANK1, MUCL3, LINC01551, ASAP1, PDZRN4,
CSMD1, LEKR1, NDFIP1, DNAJB11, RAPGEF5, RPL5, RREB1, RELN, FCRL3, NRXN1, MOG, C1GALT1, ALPK2, TRIM2, EGFL6, CHST12, PLCL2, NLRP11, CARMIL1, SLC24A3, TIAM1, TOGARAM2, TLL1, PCSK5, YWHAG,
MET, AXDND1, OPCML, TG, KPNB1, IL12A, LOC100506023, NCKAP5, GPR75-ASB3, SAMD12, VTI1A, POPDC3, POU2F3, FHIT, DDX39B, IMMP2L, HSDL1, ETV6, CDH18, PCDH7, DYSF, DIPK1A, ELMO1, ERBB4, PHACTR2,
HS6ST3, TRIM10, HDAC9, SDCBP2, NXN, TBC1D4, CLDN14, RNF213, PARD3B, TNKS, SMAD3, EFNA5, APBB1IP, MCTP2, CNDP2, GRM7, DGKQ, DPPA2, PKIA, HEMK1, RBMS3, CCHCR1, MAML3, GATC, CYFIP1,
NKAIN2, ALDH1A2, EVA1A, HSD17B2, CD300A, ZNF423, NSD1, CASK, COL27A1, SLIT3, NPHS2, DENND1A, ERG, TGFBR3, LRRC4C, PSORS1C2, ANKRD26P3, GRIK1, NRG1, GALNT17, CTNND2, STX8, E2F5, MAGEB10, TNP2,
RBFOX1, TRAPPC9, ST6GALNAC3, LOC388210, CACNA2D1, CPVL, MUC22, PTCHD1-AS, CPE, KSR2, ARHGEF12, CADM2, MUC21, SYN3, ZBTB20, CRACD, CPNE4, AACS, RIN2, BABAM2, ARHGEF3, TRIM26, ASB3, APOM, DNAAF4,
A2ML1, PLXNA2, CNTN6, ROBO2, OSBP2, NCF4, IL6, EPHA6, SFSWAP, LOC158435, RPS6KA1, ARHGAP17, PPP3CA, ZFP69, IL7, RAB3B, HNRNPLL, RRP1B, ALK, ARMC9, GFI1, AGBL1, KDM4C, TSPAN16, IRAK2,
GRIK4, GIMAP1-GIMAP5, DSCAML1, NOL10, TENM4, CENPM, AGPAT1, CHODL, RSPO2, NPAS3, C1QB, SUSD3, DOCK2, SORBS2, CADPS2, FBXO32, USP8, HPGDS, DNM3, LRRK1, UNC5B, PTGER3, CTNNA2, ICAM3, PDZD2,
CDH11, TTYH2, IL12RB2, HAPLN1, COL25A1, PAK5, TAFA1, MXD1, HDGFL3, DIAPH1, CYB5B, LOC440600, KLRB1, DSCAM, STK39

Gene set: abnormality of the ulna
An abnormality of the ulna bone of the forearm. (Human Phenotype Ontology, HP_0002997)
Link: http://jjwanglab.org/gwasdb/gwasdb2/gwasdb2/go_trait/HP:0002997
